Gene class: Elevated expression in brain (tissue) (part 2 of 4)
Species: Homo sapiens
Database: Human Protein Atlas

Genes, continued:
- ALDOC: (group enriched, 1156.4 nTPM)
- KCNK1: (tissue enhanced, 108.6 nTPM)
- PANX2: (tissue enriched, 39.0 nTPM)
- GNG3: (tissue enriched, 465.1 nTPM)
- SCX: (tissue enhanced, 22.7 nTPM)
- SAMD4A: (tissue enhanced, 78.3 nTPM)
- KLRC3: (group enriched, 4.7 nTPM)
- PRMT8: (tissue enriched, 24.0 nTPM)
- CDKL5: (tissue enhanced, 12.8 nTPM)
- TAS2R4: (tissue enhanced, 3.1 nTPM)
- IDNK: (tissue enhanced, 54.7 nTPM)
- DMTN: (tissue enhanced, 319.1 nTPM)
- NDRG2: (tissue enhanced, 2060.1 nTPM)
- GABRD: (tissue enriched, 274.2 nTPM)
- TYRO3: (tissue enhanced, 37.9 nTPM)
- GRIA3: (tissue enhanced, 38.9 nTPM)
- PCDHA8: (tissue enhanced, 1.5 nTPM)
- CBLN1: (tissue enriched, 425.4 nTPM)
- RTKN: (tissue enhanced, 114.0 nTPM)
- CARNS1: (group enriched, 165.8 nTPM)
- CMTM5: (tissue enriched, 330.7 nTPM)
- SYT16: (tissue enhanced, 9.3 nTPM)
- RHPN1 (rhophilin Rho GTPase binding protein 1): (tissue enhanced, 16.0 nTPM)
- COL26A1 (collagen type XXVI alpha 1 chain): (tissue enhanced, 21.8 nTPM)
- ZP2: (tissue enriched, 35.0 nTPM)
- NNAT: (group enriched, 914.4 nTPM)
- LCNL1 (lipocalin like 1): (tissue enhanced, 2.2 nTPM)
- CPNE7: (tissue enhanced, 16.9 nTPM)
- NIPA1: (tissue enriched, 56.5 nTPM)
- PLAAT3 (phospholipase A and acyltransferase 3): (tissue enhanced, 318.6 nTPM)
- GABRB3: (tissue enhanced, 44.1 nTPM)
- LRRC8B: (tissue enhanced, 20.9 nTPM)
- CDH22: (tissue enriched, 44.9 nTPM)
- SOCS7: (group enriched, 42.7 nTPM)
- MAGEC3: (tissue enhanced, 3.6 nTPM)
- SHF: (tissue enhanced, 61.4 nTPM)
- LRRC4B: (tissue enhanced, 99.9 nTPM)
- PLEKHG5: (tissue enhanced, 139.7 nTPM)
- XKR7 (XK related 7): (group enriched, 14.5 nTPM)
- NREP: (tissue enhanced, 419.7 nTPM)
- CACNA1B (calcium voltage-gated channel subunit alpha1 B): (tissue enhanced, 23.4 nTPM)
- RASGEF1C: (tissue enriched, 31.9 nTPM)
- BARHL2: (tissue enriched, 42.1 nTPM)
- SERTM1: (tissue enhanced, 29.2 nTPM)
- COL9A1: (tissue enhanced, 10.4 nTPM)
- BRINP1: (tissue enriched, 37.8 nTPM)
- GRM7: (tissue enhanced, 5.3 nTPM)
- TIAM1 (TIAM Rac1 associated GEF 1): (tissue enriched, 264.4 nTPM)
- GRIK3: (tissue enhanced, 10.6 nTPM)
- TTYH2: (tissue enriched, 113.1 nTPM)
- ENSG00000285218: (tissue enhanced, 6.1 nTPM)
- ARPP21: (tissue enriched, 746.4 nTPM)
- SEPTIN5: (tissue enhanced, 531.3 nTPM)
- CHAT: (group enriched, 3.7 nTPM)
- TMEM266: (group enriched, 17.4 nTPM)
- OPRL1: (group enriched, 12.1 nTPM)
- SIAH3: (tissue enhanced, 1.8 nTPM)
- SOX10: (group enriched, 151.8 nTPM)
- SPOCK3: (tissue enhanced, 127.4 nTPM)
- AKAIN1: (tissue enriched, 40.8 nTPM)
- SCN2B: (tissue enriched, 48.3 nTPM)
- NKX2-2 (NK2 homeobox 2): (tissue enriched, 41.9 nTPM)
- PGBD5: (tissue enhanced, 26.4 nTPM)
- TSPOAP1 (TSPO associated protein 1): (tissue enhanced, 149.3 nTPM)
- CACNG8: (tissue enriched, 34.0 nTPM)
- NPY2R: (tissue enhanced, 1.8 nTPM)
- PRODH: (tissue enhanced, 59.8 nTPM)
- PCDHA7: (tissue enhanced, 1.3 nTPM)
- C10orf90: (group enriched, 18.7 nTPM)
- LRAT: (tissue enhanced, 1.9 nTPM)
- ARC: (tissue enhanced, 36.4 nTPM)
- TMEM178A: (tissue enriched, 380.5 nTPM)
- PAK5: (group enriched, 16.3 nTPM)
- SH3TC2 (SH3 domain and tetratricopeptide repeats 2): (group enriched, 4.5 nTPM)
- ADARB2: (tissue enriched, 32.5 nTPM)
- MEGF10: (tissue enhanced, 12.2 nTPM)
- QKI: (tissue enhanced, 290.1 nTPM)
- NDRG3: (tissue enhanced, 147.7 nTPM)
- NEFL: (group enriched, 298.8 nTPM)
- HES5 (hes family bHLH transcription factor 5): (tissue enhanced, 15.3 nTPM)
- KCNN3: (tissue enhanced, 13.8 nTPM)
- NR2E1: (group enriched, 23.9 nTPM)
- CRYGS: (tissue enhanced, 11.6 nTPM)
- CDH7: (group enriched, 4.1 nTPM)
- PCNX2: (tissue enhanced, 25.1 nTPM)
- ADORA1: (tissue enhanced, 42.6 nTPM)
- STX1A (syntaxin 1A): (group enriched, 169.5 nTPM)
- FAM131C: (group enriched, 72.1 nTPM)
- RNF208: (tissue enhanced, 133.5 nTPM)
- HOXA4: (tissue enhanced, 36.2 nTPM)
- VN1R1: (tissue enhanced, 6.6 nTPM)
- GOLGA7B: (tissue enhanced, 55.3 nTPM)
- PIP4K2A: (tissue enhanced, 238.6 nTPM)
- SEZ6L: (tissue enriched, 46.3 nTPM)
- GABRB2: (tissue enriched, 41.3 nTPM)
- NOG: (tissue enhanced, 5.5 nTPM)
- MLLT11: (tissue enhanced, 131.5 nTPM)
- CX3CR1: (tissue enhanced, 33.1 nTPM)
- RAB37: (tissue enhanced, 36.8 nTPM)
- CLSTN3: (tissue enhanced, 137.4 nTPM)
- CT45A6: (group enriched, 3.5 nTPM)
- MAP3K10: (tissue enriched, 73.5 nTPM)
- TH: (group enriched, 129.8 nTPM)
- LRFN2: (group enriched, 6.3 nTPM)
- PNMA8C: (tissue enhanced, 17.5 nTPM)
- BDNF: (tissue enhanced, 4.9 nTPM)
- SYT4: (tissue enriched, 140.6 nTPM)
- SIGLEC8: (tissue enhanced, 8.8 nTPM)
- MAPT: (tissue enhanced, 147.9 nTPM)
- CNTNAP4: (tissue enriched, 94.7 nTPM)
- RGS7BP (regulator of G protein signaling 7 binding protein): (tissue enhanced, 21.7 nTPM)
- DRP2: (tissue enhanced, 12.4 nTPM)
- SEMA7A: (tissue enhanced, 61.8 nTPM)
- CPNE6: (group enriched, 45.5 nTPM)
- LANCL1: (tissue enhanced, 161.6 nTPM)
- SEMA4D: (tissue enhanced, 325.7 nTPM)
- TESPA1 (thymocyte expressed, positive selection associated 1): (group enriched, 79.7 nTPM)
- NEXMIF: (tissue enhanced, 2.9 nTPM)
- REC8: (tissue enhanced, 33.5 nTPM)
- C2orf80: (tissue enriched, 39.6 nTPM)
- VSTM5 (V-set and transmembrane domain containing 5): (tissue enhanced, 4.5 nTPM)
- NMS: (tissue enhanced, 1.0 nTPM)
- FBXL18: (tissue enhanced, 7.4 nTPM)
- TMEM132A: (tissue enhanced, 105.8 nTPM)
- TMPRSS5: (group enriched, 17.4 nTPM)
- CBFA2T3: (tissue enhanced, 36.7 nTPM)
- ITM2C (integral membrane protein 2C): (tissue enhanced, 1020.9 nTPM)
- RAB39A: (tissue enhanced, 3.7 nTPM)
- MAPK11: (tissue enhanced, 62.6 nTPM)
- PCDHA10: (tissue enhanced, 7.7 nTPM)
- CNTNAP5: (group enriched, 4.7 nTPM)
- QDPR: (group enriched, 782.0 nTPM)
- GCK: (tissue enhanced, 12.4 nTPM)
- ARNT2: (tissue enriched, 97.5 nTPM)
- KCNIP1: (group enriched, 52.1 nTPM)
- HDC: (tissue enhanced, 42.0 nTPM)
- SLC68A1 (solute carrier family 68 member 1): (tissue enhanced, 16.5 nTPM)
- RFTN2: (tissue enhanced, 24.7 nTPM)
- ENSG00000260861: (tissue enhanced, 2.7 nTPM)
- BEX1: (tissue enhanced, 602.9 nTPM)
- HRK: (group enriched, 7.6 nTPM)
- FOXD4L1: (tissue enhanced, 1.0 nTPM)
- MDGA2: (group enriched, 3.4 nTPM)
- GRM5: (tissue enriched, 13.9 nTPM)
- GDA (guanine deaminase): (group enriched, 69.9 nTPM)
- NCAM2: (tissue enhanced, 38.9 nTPM)
- GLRB: (tissue enhanced, 41.3 nTPM)
- TAFA5: (tissue enhanced, 77.6 nTPM)
- TMOD2: (tissue enriched, 63.1 nTPM)
- SPOCK1: (tissue enhanced, 173.0 nTPM)
- SLC17A7: (group enriched, 385.5 nTPM)
- TMEFF1: (group enriched, 12.9 nTPM)
- NRIP2: (group enriched, 55.5 nTPM)
- NXPH2: (group enriched, 4.1 nTPM)
- GRIA4: (group enriched, 60.3 nTPM)
- ATP8A2: (group enriched, 17.8 nTPM)
- KHDC1 (KH domain containing 1): (tissue enhanced, 14.1 nTPM)
- CELF3: (group enriched, 99.3 nTPM)
- MAP1A: (tissue enriched, 149.9 nTPM)
- CTXN2: (tissue enhanced, 2.2 nTPM)
- SRRM4: (group enriched, 44.3 nTPM)
- PNMA8B: (group enriched, 55.0 nTPM)
- TMC2: (tissue enhanced, 2.7 nTPM)
- YPEL4: (tissue enriched, 38.8 nTPM)
- ARF3: (tissue enhanced, 271.2 nTPM)
- CCDC136: (group enriched, 82.4 nTPM)
- TMEM132B: (tissue enriched, 12.5 nTPM)
- GPR12: (tissue enhanced, 11.6 nTPM)
- ADORA2B (adenosine A2b receptor): (tissue enhanced, 12.5 nTPM)
- WIPF3: (tissue enhanced, 37.3 nTPM)
- CST3: (tissue enhanced, 4698.8 nTPM)
- PAQR6: (tissue enriched, 911.8 nTPM)
- IGLON5: (tissue enriched, 48.8 nTPM)
- FAM184B: (tissue enhanced, 1.8 nTPM)
- WNT7A: (tissue enhanced, 3.9 nTPM)
- VSIG10L2: (group enriched, 4.4 nTPM)
- EPHA5: (tissue enriched, 10.5 nTPM)
- ELFN2: (group enriched, 17.3 nTPM)
- ZNF534: (group enriched, 2.4 nTPM)
- SLC48A1: (tissue enhanced, 131.3 nTPM)
- C3orf80: (group enriched, 12.5 nTPM)
- FAM241B: (tissue enhanced, 73.4 nTPM)
- BLACAT1: (tissue enhanced, 6.7 nTPM)
- CHRNB3: (group enriched, 2.5 nTPM)
- NHLH1: (tissue enhanced, 1.7 nTPM)
- RESP18: (tissue enriched, 46.4 nTPM)
- RIMBP2: (tissue enhanced, 18.7 nTPM)
- APC: (tissue enhanced, 38.7 nTPM)
- PLGLB1: (tissue enhanced, 62.7 nTPM)
- DACH2: (tissue enhanced, 10.4 nTPM)
- RADX: (tissue enhanced, 24.2 nTPM)
- TTYH3: (tissue enhanced, 92.1 nTPM)
- MKRN2OS: (tissue enhanced, 9.4 nTPM)
- RAB6B: (tissue enriched, 131.0 nTPM)
- STMN4: (tissue enriched, 426.0 nTPM)
- DSCAML1: (tissue enhanced, 9.9 nTPM)
- PRKCE: (tissue enhanced, 28.9 nTPM)
- WSCD1: (tissue enhanced, 18.6 nTPM)
- BEGAIN: (group enriched, 53.7 nTPM)
- HAPLN4: (group enriched, 42.1 nTPM)
- CHN2: (tissue enhanced, 170.8 nTPM)
- SPP1: (tissue enhanced, 1840.1 nTPM)
- ENSG00000291313: (tissue enhanced, 1.0 nTPM)
- C1QL1: (tissue enhanced, 41.9 nTPM)
- NAT16: (group enriched, 4.5 nTPM)
- CRTC1: (tissue enhanced, 72.4 nTPM)
- CNRIP1: (tissue enhanced, 75.2 nTPM)
- ZIC3: (tissue enriched, 17.7 nTPM)
- OLIG1: (tissue enriched, 228.3 nTPM)
- NCS1: (tissue enhanced, 357.2 nTPM)
- OPN4: (tissue enhanced, 1.1 nTPM)
- ZFP57: (group enriched, 17.6 nTPM)
- INSM1: (tissue enhanced, 14.9 nTPM)
- SLC4A8: (group enriched, 12.0 nTPM)
- GRIN2D: (tissue enhanced, 4.1 nTPM)
- VSTM2B: (tissue enriched, 31.5 nTPM)
- PTPRD: (tissue enhanced, 39.1 nTPM)
- CDC42BPG: (tissue enhanced, 28.8 nTPM)
- MCHR2: (group enriched, 5.1 nTPM)
- BTBD17: (tissue enriched, 7.1 nTPM)
- OPRD1 (opioid receptor delta 1): (tissue enhanced, 2.7 nTPM)
- SHTN1: (tissue enriched, 53.0 nTPM)
- CPLX2: (group enriched, 461.7 nTPM)
- GPR85: (group enriched, 19.1 nTPM)
- TMEM35A: (tissue enhanced, 55.8 nTPM)
- HHIP: (tissue enhanced, 8.4 nTPM)
- LRRC75B: (tissue enhanced, 8.6 nTPM)
- ISLR2: (group enriched, 15.5 nTPM)
- SGSM1: (tissue enhanced, 17.9 nTPM)
- CCSAP: (tissue enhanced, 30.8 nTPM)
- SST: (group enriched, 622.0 nTPM)
- PLEKHD1: (tissue enhanced, 9.5 nTPM)
- LRP1B (LDL receptor related protein 1B): (tissue enhanced, 9.4 nTPM)
- RPH3A: (tissue enriched, 115.4 nTPM)
- TMEM275: (tissue enhanced, 1.3 nTPM)
- KIF3A: (tissue enhanced, 40.4 nTPM)
- ELAVL4: (tissue enhanced, 38.1 nTPM)
- KCNH7: (tissue enhanced, 2.4 nTPM)
- IGIP: (tissue enhanced, 44.2 nTPM)
- SLC6A3: (tissue enriched, 92.9 nTPM)
- NEGR1: (tissue enhanced, 31.2 nTPM)
- NPM2: (tissue enhanced, 62.0 nTPM)
- MT-ND2: (tissue enhanced, 107283.0 nTPM)
- PPEF1: (group enriched, 8.9 nTPM)
- ALS2: (tissue enhanced, 21.3 nTPM)
- GDAP1: (tissue enhanced, 39.7 nTPM)
- NANOS3 (nanos C2HC-type zinc finger 3): (group enriched, 2.7 nTPM)
- GNG7: (tissue enriched, 421.2 nTPM)
- TRIM3: (tissue enhanced, 49.0 nTPM)
- RUNDC3B: (tissue enhanced, 5.0 nTPM)
- RGS1: (tissue enhanced, 415.3 nTPM)
- SHISAL2A: (tissue enhanced, 3.9 nTPM)
- CCNP: (group enriched, 5.9 nTPM)
- IDS: (tissue enriched, 432.1 nTPM)
- NPY: (group enriched, 297.4 nTPM)
- FGF3: (tissue enriched, 5.2 nTPM)
- BBLN: (tissue enhanced, 619.0 nTPM)
- ARHGAP39: (tissue enhanced, 16.1 nTPM)
- PCSK1: (tissue enhanced, 31.0 nTPM)
- PNLDC1: (tissue enhanced, 3.6 nTPM)
- PPFIA2: (group enriched, 34.3 nTPM)
- SIX3: (tissue enhanced, 36.9 nTPM)
- TMEM178B: (tissue enhanced, 10.7 nTPM)
- BEST1: (tissue enhanced, 31.3 nTPM)
- CACNG3: (tissue enriched, 67.4 nTPM)
- LGI3: (tissue enriched, 95.3 nTPM)
- HPCAL4: (tissue enriched, 122.5 nTPM)
- MVB12B: (tissue enriched, 110.8 nTPM)
- FAT3: (tissue enhanced, 13.6 nTPM)
- AJAP1: (tissue enhanced, 6.0 nTPM)
- VWC2 (von Willebrand factor C domain containing 2): (group enriched, 10.3 nTPM)
- DOCK4: (tissue enhanced, 28.0 nTPM)
- LHFPL3: (group enriched, 13.7 nTPM)
- AMZ1: (tissue enhanced, 2.1 nTPM)
- FRMD5: (tissue enhanced, 17.5 nTPM)
- RAPGEF4: (tissue enriched, 272.2 nTPM)
- TNFRSF21 (TNF receptor superfamily member 21): (tissue enhanced, 108.8 nTPM)
- RHBDD2: (tissue enhanced, 348.9 nTPM)
- GMFB (glia maturation factor beta): (tissue enhanced, 98.2 nTPM)
- PDE2A (phosphodiesterase 2A): (tissue enhanced, 119.7 nTPM)
- FBXL16: (tissue enriched, 504.7 nTPM)
- SCNN1D: (tissue enhanced, 35.6 nTPM)
- CELF6: (tissue enhanced, 27.6 nTPM)
- GFAP: (tissue enriched, 15929.3 nTPM)
- CIT: (tissue enhanced, 13.4 nTPM)
- KCNAB1 (potassium voltage-gated channel subfamily A regulatory beta subunit 1): (tissue enhanced, 61.2 nTPM)
- VAX1: (tissue enriched, 4.9 nTPM)
- TCEAL2: (tissue enhanced, 243.0 nTPM)
- PHACTR1: (tissue enhanced, 25.7 nTPM)
- BRICD5: (tissue enriched, 119.3 nTPM)
- SALL1: (tissue enhanced, 28.2 nTPM)
- CHD7: (tissue enhanced, 28.5 nTPM)
- FGF20: (tissue enhanced, 2.7 nTPM)
- PLD5: (group enriched, 7.0 nTPM)
- ZCCHC18 (zinc finger CCHC-type containing 18): (tissue enhanced, 5.4 nTPM)
- MAST3: (tissue enhanced, 44.9 nTPM)
- NGB: (tissue enriched, 75.1 nTPM)
- SPMIP6: (group enriched, 60.7 nTPM)
- RTL5: (tissue enhanced, 9.4 nTPM)
- VSTM2A: (tissue enhanced, 32.1 nTPM)
- RPL17-C18orf32: (tissue enhanced, 226.7 nTPM)
- PTPRR: (tissue enhanced, 12.1 nTPM)
- CLVS2: (group enriched, 16.5 nTPM)
- TRPC3: (tissue enhanced, 4.7 nTPM)
- CA14: (tissue enhanced, 43.3 nTPM)
- MYT1 (myelin transcription factor 1): (tissue enriched, 32.9 nTPM)
- SORCS1: (tissue enhanced, 10.1 nTPM)
- SYNDIG1: (tissue enhanced, 44.8 nTPM)
- POU6F2: (tissue enhanced, 1.2 nTPM)
- ENSG00000268361: (tissue enriched, 1.0 nTPM)
- DSCAM: (group enriched, 6.8 nTPM)
- CD160: (group enriched, 15.2 nTPM)
- MC3R: (tissue enriched, 1.3 nTPM)
- MPP2: (tissue enhanced, 32.8 nTPM)
- HTR4: (group enriched, 2.1 nTPM)
- FOXD4: (tissue enhanced, 2.7 nTPM)
- KIF25: (group enriched, 6.4 nTPM)
- PXK: (tissue enhanced, 121.9 nTPM)
- DIRAS2: (tissue enriched, 152.2 nTPM)
- CPLX1: (tissue enriched, 231.0 nTPM)
- CENPVL3: (group enriched, 5.0 nTPM)
- ZCCHC24: (tissue enhanced, 122.3 nTPM)
- SLC35F1: (tissue enhanced, 25.3 nTPM)
- TMEM121B: (tissue enhanced, 8.4 nTPM)
- CDH10: (tissue enriched, 18.5 nTPM)
- DRC11: (tissue enhanced, 23.7 nTPM)
- SHISA8: (tissue enriched, 57.1 nTPM)
- PON2 (paraoxonase 2): (tissue enhanced, 229.4 nTPM)
- CDH9: (tissue enhanced, 6.5 nTPM)
- OMG: (tissue enriched, 80.4 nTPM)
- C1QL3: (group enriched, 26.1 nTPM)
- CARMIL2 (capping protein regulator and myosin 1 linker 2): (tissue enhanced, 15.2 nTPM)
- CRYM: (tissue enhanced, 302.3 nTPM)
- TTLL11: (tissue enhanced, 27.8 nTPM)
- CACNG7 (calcium voltage-gated channel auxiliary subunit gamma 7): (tissue enriched, 78.7 nTPM)
- ZDHHC11B: (tissue enhanced, 35.9 nTPM)
- ENSG00000272822: (tissue enhanced, 2.7 nTPM)
- TNFRSF25: (tissue enhanced, 42.2 nTPM)
- INSYN2B: (tissue enhanced, 4.1 nTPM)
- BAALC: (tissue enriched, 274.0 nTPM)
- MCF2: (tissue enhanced, 11.6 nTPM)
- MAGEE2: (tissue enhanced, 4.1 nTPM)
- RPRML: (tissue enriched, 47.2 nTPM)
- OPCML (opioid binding protein/cell adhesion molecule like): (group enriched, 35.4 nTPM)
- ASIC2: (group enriched, 12.7 nTPM)
- KCTD13: (tissue enhanced, 64.5 nTPM)
- SLC35F3 (solute carrier family 35 member F3): (tissue enriched, 15.5 nTPM)
- GNG4: (tissue enhanced, 36.5 nTPM)
- UGT8: (tissue enriched, 244.3 nTPM)
- PNMA6A: (tissue enhanced, 38.5 nTPM)
- ZBTB18: (tissue enhanced, 265.0 nTPM)
- ATAT1: (tissue enhanced, 31.4 nTPM)
- IL11: (tissue enhanced, 7.1 nTPM)
- CBLN2 (cerebellin 2 precursor): (tissue enriched, 38.4 nTPM)
- PCDH19: (tissue enhanced, 6.4 nTPM)
- FGF17: (tissue enriched, 81.7 nTPM)
- FGF1: (tissue enriched, 282.0 nTPM)
- GRID1: (tissue enhanced, 5.5 nTPM)
- C1QL2: (tissue enriched, 26.2 nTPM)
- BASP1: (tissue enhanced, 379.7 nTPM)
- ZEB2: (tissue enhanced, 176.9 nTPM)
- RHBDL3: (tissue enhanced, 19.2 nTPM)
- CACNA1A: (tissue enriched, 286.3 nTPM)
- PNMT: (tissue enhanced, 53.4 nTPM)
- AGRP: (group enriched, 36.4 nTPM)
- CABP1: (tissue enriched, 419.6 nTPM)
- COL19A1: (tissue enhanced, 2.8 nTPM)
- DLL3: (tissue enriched, 27.1 nTPM)
- PCDH11X: (tissue enhanced, 2.8 nTPM)
- RTN4R (reticulon 4 receptor): (tissue enriched, 82.6 nTPM)
- RHBDL1: (tissue enriched, 36.5 nTPM)
- BCAS1: (tissue enhanced, 201.8 nTPM)
- ASPDH: (tissue enhanced, 40.3 nTPM)
- ENO2: (group enriched, 857.9 nTPM)
- SHISAL2B: (group enriched, 3.3 nTPM)
- PDZD7: (group enriched, 21.2 nTPM)
- RASL10A: (tissue enriched, 38.7 nTPM)
- GARNL3: (tissue enhanced, 20.2 nTPM)
- PLPPR3: (tissue enriched, 40.2 nTPM)
- SSTR2: (tissue enhanced, 17.7 nTPM)
- CTXN1: (tissue enriched, 691.5 nTPM)
- VSNL1: (tissue enriched, 725.4 nTPM)
- HS6ST2 (heparan sulfate 6-O-sulfotransferase 2): (tissue enhanced, 13.3 nTPM)
- CELF4: (tissue enhanced, 94.3 nTPM)
- MANEAL: (tissue enhanced, 23.5 nTPM)
- FAM216A: (group enriched, 30.4 nTPM)
- C11orf87: (tissue enriched, 18.0 nTPM)
- USP11: (tissue enhanced, 169.4 nTPM)
- SV2B: (group enriched, 27.3 nTPM)
- AQP4: (group enriched, 354.4 nTPM)
- KIF5C: (tissue enriched, 51.8 nTPM)
- KCNQ5 (potassium voltage-gated channel subfamily Q member 5): (group enriched, 12.5 nTPM)
- ALK (ALK receptor tyrosine kinase): (tissue enhanced, 1.9 nTPM)
- ANKS1B (ankyrin repeat and sterile alpha motif domain containing 1B): (tissue enriched, 66.3 nTPM)
- NISCH: (tissue enhanced, 276.3 nTPM)
- PPFIA3 (PPFI scaffold protein A3): (tissue enhanced, 60.7 nTPM)
- FGFR3: (tissue enhanced, 148.8 nTPM)
- MRO: (tissue enhanced, 36.3 nTPM)
- PAQR4: (tissue enhanced, 144.1 nTPM)
- PELI3: (tissue enhanced, 38.3 nTPM)
- PCP2: (group enriched, 111.4 nTPM)
- KCNJ3: (tissue enhanced, 39.4 nTPM)
- HTR2A: (tissue enhanced, 18.2 nTPM)
- EXPH5: (tissue enhanced, 15.1 nTPM)
- PCP4: (tissue enhanced, 2168.6 nTPM)
- EHD3: (tissue enhanced, 41.0 nTPM)
- ANKRD34B (ankyrin repeat domain 34B): (tissue enriched, 10.7 nTPM)
- KNDC1: (tissue enhanced, 42.0 nTPM)
- RASL10B: (tissue enhanced, 33.3 nTPM)
- CACNG2: (group enriched, 10.3 nTPM)
- GPR137C: (group enriched, 26.0 nTPM)
- KLHL3: (tissue enhanced, 44.9 nTPM)
- PARD6A: (tissue enhanced, 45.1 nTPM)
- PITPNC1: (tissue enhanced, 24.4 nTPM)
- FAM133A (family with sequence similarity 133 member A): (tissue enhanced, 2.9 nTPM)
- TP73: (tissue enhanced, 6.0 nTPM)
- ADORA3: (tissue enhanced, 19.8 nTPM)
- NHSL2 (NHS like 2): (tissue enhanced, 11.2 nTPM)
- ETV1: (tissue enhanced, 124.0 nTPM)
- STK32A: (tissue enhanced, 11.3 nTPM)
- NPFFR1: (group enriched, 5.5 nTPM)
- ENSG00000285382: (tissue enhanced, 1.3 nTPM)
- STRIP2: (tissue enhanced, 33.6 nTPM)
- SLC10A4: (tissue enhanced, 10.8 nTPM)
- CCNJL: (tissue enhanced, 16.1 nTPM)
- ENSG00000283765: (tissue enhanced, 16.6 nTPM)
- ZIC4: (tissue enriched, 91.7 nTPM)
- LMTK3: (tissue enhanced, 59.1 nTPM)
- AK5 (adenylate kinase 5): (tissue enriched, 125.0 nTPM)
- MAMDC4 (MAM domain containing 4): (tissue enhanced, 28.6 nTPM)
- KCNJ10: (tissue enhanced, 114.4 nTPM)
- LRRC55: (tissue enhanced, 3.7 nTPM)
- KSR2: (tissue enhanced, 5.4 nTPM)
- GRIA2: (tissue enriched, 78.8 nTPM)
- KIAA0319: (group enriched, 11.2 nTPM)
- RIT2 (Ras like without CAAX 2): (tissue enriched, 61.5 nTPM)
- TRBV20OR9-2: (tissue enhanced, 3.7 nTPM)
- DLX6: (tissue enhanced, 10.2 nTPM)
- GNG13: (group enriched, 58.3 nTPM)
- MTMR7: (tissue enhanced, 11.6 nTPM)
- CCDC175: (tissue enhanced, 4.1 nTPM)
- SHD: (group enriched, 12.7 nTPM)
- LRFN1: (tissue enhanced, 14.3 nTPM)
- GLCE: (tissue enhanced, 40.9 nTPM)
- HHATL: (group enriched, 233.4 nTPM)
- CD200: (tissue enhanced, 63.9 nTPM)
- MCF2L: (tissue enhanced, 158.2 nTPM)
- ATP1A2: (group enriched, 582.8 nTPM)
- NDRG4: (tissue enhanced, 347.4 nTPM)
- SYT7: (tissue enhanced, 60.4 nTPM)
- TMEM196: (tissue enhanced, 5.5 nTPM)
- SYNGR1: (tissue enhanced, 224.7 nTPM)
- BTBD3: (tissue enhanced, 65.8 nTPM)
- ANKRD24: (tissue enhanced, 32.9 nTPM)
- DLG2: (tissue enhanced, 46.7 nTPM)
- NDST3: (tissue enhanced, 5.1 nTPM)
- RAB3B: (tissue enhanced, 9.5 nTPM)
- CDYL2: (tissue enhanced, 13.2 nTPM)
- CRYGD: (tissue enhanced, 3.1 nTPM)
- MARCHF4: (group enriched, 7.2 nTPM)
- FNDC10: (tissue enhanced, 27.8 nTPM)
- PRSS51: (tissue enriched, 18.0 nTPM)
- EXTL1: (group enriched, 30.8 nTPM)
- COL20A1: (group enriched, 7.2 nTPM)
- AP3B2: (group enriched, 46.0 nTPM)
- ITPKA: (tissue enhanced, 57.3 nTPM)
- GPR75: (tissue enhanced, 9.8 nTPM)
- ASTN1: (tissue enhanced, 37.4 nTPM)
- SPTBN5: (group enriched, 7.1 nTPM)
- ADAM23: (tissue enhanced, 31.5 nTPM)
- FAM107A: (group enriched, 1181.3 nTPM)
- NRGN: (tissue enriched, 2193.2 nTPM)
- OR1F1: (tissue enriched, 3.2 nTPM)
- GRM1: (tissue enhanced, 16.0 nTPM)
- CHRM4: (tissue enhanced, 4.6 nTPM)
- KCNJ12: (group enriched, 41.8 nTPM)
- B3GAT2: (group enriched, 15.0 nTPM)
- NRXN3: (tissue enhanced, 123.6 nTPM)
- PODXL2: (tissue enhanced, 98.6 nTPM)
- SUSD4: (tissue enhanced, 47.5 nTPM)
- SLC25A48: (group enriched, 14.8 nTPM)
- VGF (VGF nerve growth factor inducible): (group enriched, 143.5 nTPM)
- HEPACAM: (tissue enhanced, 55.0 nTPM)
- STMN1: (tissue enhanced, 1366.8 nTPM)
- GNAL (G protein subunit alpha L): (tissue enhanced, 63.4 nTPM)
- LIX1: (group enriched, 25.9 nTPM)
- NKX6-3 (NK6 homeobox 3): (group enriched, 9.8 nTPM)
- VSX1: (group enriched, 15.1 nTPM)
- GPC5 (glypican 5): (tissue enhanced, 13.3 nTPM)
- NPIPA5: (tissue enhanced, 160.4 nTPM)
- FOXB1: (tissue enriched, 3.9 nTPM)
- PYDC1: (group enriched, 25.5 nTPM)
- SCN1A: (tissue enhanced, 7.9 nTPM)
- CLIP3: (tissue enhanced, 210.5 nTPM)
- KCNS1: (tissue enriched, 24.0 nTPM)
- MKRN3: (tissue enhanced, 6.1 nTPM)
- NTM: (tissue enhanced, 83.3 nTPM)
- GAD2: (tissue enriched, 65.4 nTPM)
- WNT10B: (tissue enriched, 39.1 nTPM)
- S1PR5: (tissue enhanced, 48.4 nTPM)
- TPPP: (tissue enriched, 133.3 nTPM)
- CCNE2: (tissue enhanced, 17.4 nTPM)
- OPRM1: (tissue enhanced, 4.4 nTPM)
- DOHH: (tissue enhanced, 38.7 nTPM)
- NRCAM: (tissue enhanced, 101.7 nTPM)
- FRMPD4: (group enriched, 8.6 nTPM)
- HTR6: (tissue enriched, 7.0 nTPM)
- GRIN1: (tissue enriched, 215.2 nTPM)
- PTPRN: (group enriched, 157.2 nTPM)
- IGSF8: (tissue enhanced, 153.9 nTPM)
- PCLO: (tissue enhanced, 21.2 nTPM)
- SLCO3A1: (tissue enhanced, 38.5 nTPM)
- SYT1 (synaptotagmin 1): (group enriched, 280.3 nTPM)
- GJC2: (tissue enriched, 67.0 nTPM)
- TMEM132E: (tissue enriched, 12.7 nTPM)
- SCRG1: (tissue enhanced, 37.5 nTPM)
- RELL1: (tissue enhanced, 33.6 nTPM)
- ADCY2: (group enriched, 35.4 nTPM)
- TMEM59L: (tissue enriched, 342.8 nTPM)
- EFHD1: (tissue enhanced, 324.6 nTPM)
- LPAR1: (tissue enriched, 220.4 nTPM)
- COL9A3: (tissue enhanced, 70.9 nTPM)
- DNM1: (tissue enriched, 353.4 nTPM)
- LINGO3: (tissue enhanced, 23.5 nTPM)
- TRIM2: (tissue enhanced, 62.9 nTPM)
- ATCAY: (tissue enhanced, 78.9 nTPM)
- TFAP2E: (group enriched, 9.7 nTPM)
- PI4KA: (tissue enhanced, 103.1 nTPM)
- ZSWIM9 (zinc finger SWIM-type containing 9): (tissue enhanced, 17.6 nTPM)
- STMN3: (tissue enhanced, 337.2 nTPM)
- GPR150: (tissue enhanced, 2.5 nTPM)
- GABRA4: (group enriched, 9.3 nTPM)
- SLC9A5: (group enriched, 15.1 nTPM)
- SMIM29 (small integral membrane protein 29): (tissue enhanced, 148.5 nTPM)
- STH: (tissue enhanced, 1.1 nTPM)
- DPF1: (tissue enriched, 30.9 nTPM)
- ATP9A: (tissue enhanced, 87.5 nTPM)
- TPRN (taperin): (tissue enhanced, 55.9 nTPM)
- IL17D: (group enriched, 148.9 nTPM)
- CHST1: (tissue enhanced, 41.3 nTPM)
- GPHN: (tissue enhanced, 61.5 nTPM)
- FOXD4L6: (tissue enriched, 1.3 nTPM)
- NECAB1: (tissue enhanced, 49.7 nTPM)
- KNCN (kinocilin): (tissue enhanced, 1.0 nTPM)
- ERICH3: (tissue enhanced, 10.4 nTPM)
- ANKRD34A: (tissue enhanced, 17.7 nTPM)
- ADCY5: (tissue enhanced, 74.2 nTPM)
- CSMD3: (tissue enhanced, 2.6 nTPM)
- GPR83: (tissue enriched, 15.0 nTPM)
- MINDY4B: (tissue enriched, 3.6 nTPM)
- GRID2: (group enriched, 10.5 nTPM)
- ADGRA1: (tissue enriched, 26.2 nTPM)
- SPRY3: (tissue enhanced, 4.2 nTPM)
- KCND1: (tissue enhanced, 11.7 nTPM)
- KBTBD11: (tissue enhanced, 35.0 nTPM)
- SHISA7: (tissue enriched, 24.6 nTPM)
- PRRT3: (group enriched, 13.9 nTPM)
- PIGZ: (tissue enhanced, 25.2 nTPM)
- VXN: (tissue enriched, 113.4 nTPM)
- ITPK1: (tissue enhanced, 190.5 nTPM)
